Disease: acute promyelocytic leukemia
Species: Homo sapiens
Database: GenCC gene-disease validity submissions
Identifier: MONDO:0012883

Shown not to apply (1):
- RARA (retinoic acid receptor alpha): no known disease relationship (autosomal dominant, Ambry Genetics)
